abnormal retina outer nuclear layer thickness
Rattus norvegicus, Rat Genome Database, Mammalian Phenotype annotations

anomaly in the thickness of the retinal layer that contains the nuclei and cell bodies of rods and cones

Identifier: MP:0011997
Synonyms: abnormal retina ONL thickness; abnormal retinal ONL thickness; abnormal retinal outer nuclear layer thickness
Parent terms: is a abnormal retina outer nuclear layer morphology
Child terms with annotated genes: thin retina outer nuclear layer (3)

Genes whose perturbation gives this phenotype (1):
- Cryba1 (crystallin, beta A1): PMID:15721615

Further genes annotated to more specific terms (3):
- Cd36 (CD36 molecule)
- Mertk (MER proto-oncogene, tyrosine kinase)
- Pde6b (phosphodiesterase 6B)
